G-protein coupled receptor 63 (GPR63)
Therapeutic Target Database, literature-reported target

Gene: GPR63
Synonyms: Probable G-protein coupled receptor 63; PSP24B; PSP24-beta; PSP24-2
Function: Orphan receptor. May play a role in brain function.

Drugs by highest clinical status
Investigative: dioleoylphosphatidic acid (agonist); dihydrosphingosine-1-phosphate (agonist)
